ERAD pathway (GO:0036503)
Drosophila melanogaster, FlyEnrichr library GO Biological Process 2018

Set type: genes annotated to a Gene Ontology biological process

Genes (35):
Rpt6, Sec13, Rpt3, Der-2, Ube4B, sordd1, CG2126, Sgt, gzl, Edem1, Der-1, Hsc70-3, sip3, CG32847, Edem2, sordd2, CG6923, CG5823, Rpt5, tw, Rpt3R, CG6766, Ube4A, Rpt1, TER94,
CG1317, Rpt4, Rpt2, CG8141, Yod1, Rpt6R, CG15814, Ubc7, CG11999, Rpt4R
